# phosphatidylinositol phosphate 5-phosphatase activity

Organism: Bos taurus
Source: Gene Ontology annotations
Aspect: molecular function
Evidence codes: IEA electronic annotation

Catalysis of the removal of the 5-phosphate group of a phosphatidylinositol phosphate.

Genes annotated directly (3):
- INPP5F (inositol polyphosphate-5-phosphatase F): enables, IEA
- INPP5K (inositol polyphosphate-5-phosphatase K): enables, IEA
- OCRL (OCRL inositol polyphosphate-5-phosphatase): enables, IEA

Further genes annotated to more specific terms (9):
SYNJ1, INPP5B, INPP5E, SYNJ2, PTPRQ, INPP5D, FIG4, INPPL1, INPP5J

Identifier: GO:0034595
Synonyms: phosphoinositide 5-phosphatase activity; polyphosphoinositol lipid 5-phosphatase activity
Parent terms: is a phosphatidylinositol phosphate phosphatase activity
Child terms with annotated genes: phosphatidylinositol-4,5-bisphosphate 5-phosphatase activity (7); phosphatidylinositol-3,4,5-trisphosphate 5-phosphatase activity (9); phosphatidylinositol-3,5-bisphosphate 5-phosphatase activity (1); phosphatidylinositol-5-phosphate phosphatase activity (1)
